microRNA set: lncRNA binding (GO:0106222)
Species: Mus musculus
Database: miEAA, GO Annotations indirect mature

microRNAs (67):
- mmu-miR-324-3p
- mmu-miR-134-5p
- mmu-miR-26a-5p
- mmu-miR-425-5p
- mmu-miR-882
- mmu-miR-363-5p
- mmu-miR-30e-5p
- mmu-miR-664-3p
- mmu-miR-19b-3p
- mmu-miR-181c-5p
- mmu-miR-9-5p
- mmu-miR-137-3p
- mmu-miR-17-5p
- mmu-miR-24-3p
- mmu-miR-539-5p
- mmu-miR-181b-5p
- mmu-miR-541-5p
- mmu-miR-1192
- mmu-miR-223-3p
- mmu-miR-129-5p
- mmu-miR-92a-3p
- mmu-miR-150-5p
- mmu-miR-3473a
- mmu-miR-290a-5p
- mmu-miR-466m-3p
- mmu-miR-181a-5p
- mmu-miR-181d-5p
- mmu-miR-1949
- mmu-miR-200b-3p
- mmu-miR-124-3p
- mmu-miR-546
- mmu-miR-466f-3p
- mmu-miR-495-3p
- mmu-miR-1938
- mmu-miR-875-5p
- mmu-miR-466i-3p
- mmu-miR-301b-3p
- mmu-miR-136-5p
- mmu-miR-214-3p
- mmu-miR-149-5p
- mmu-miR-384-3p
- mmu-miR-450b-5p
- mmu-miR-452-3p
- mmu-miR-23b-3p
- mmu-miR-743b-3p
- mmu-miR-758-3p
- mmu-miR-466o-3p
- mmu-miR-185-5p
- mmu-miR-26b-5p
- mmu-miR-297a-5p
- mmu-miR-292a-5p
- mmu-miR-15a-5p
- mmu-miR-669g
- mmu-miR-23a-3p
- mmu-miR-696
- mmu-miR-362-3p
- mmu-miR-33-5p
- mmu-miR-208a-5p
- mmu-miR-743a-3p
- mmu-miR-329-3p
- mmu-miR-340-5p
- mmu-miR-377-3p
- mmu-miR-543-3p
- mmu-miR-34b-5p
- mmu-let-7b-5p
- mmu-miR-706
- mmu-miR-466l-3p
